etioplast prolamellar body
Homo sapiens, Harmonizome dataset COMPARTMENTS Text-mining Protein Localization Evidence Scores

A three dimensional regular lattice found in etioplasts. It is composed of a continuous system of tubules but when exposed to light the symmetrical arrangement is rapidly lost as tubules become pinched off into two dimensional sections of lattice. These for perforated sheets of membrane that move apart, extend and increase, finally establishing the typical granal and intergranal lamellae of the mature chloroplast. (Gene Ontology, GO_0009541)

Set type: cellular component
Association: protein-cellular component associations from automated text-mining of biomedical literature
Measurement: association by text-mining

Genes (12):
LHPP, DECR1, SCARA3, VARS1, PIF1, PGD, KLHL27, TKT, ANG, PORCN, TPI1, COL2A1
